cluster of actin-based cell projections
Rattus norvegicus, Gene Ontology annotations

A cell part consisting of multiple, closely packed actin-based cell projections.

Identifier: GO:0098862
Parent terms: is a cellular anatomical structure
Child terms with annotated genes: brush border (149); stereocilium bundle (83)
Aspect: cellular component
Evidence codes: IEA electronic annotation

Genes annotated directly (2):
- Espn (espin): located in, IEA
- Myo1h (myosin IH): located in, IEA

Further genes annotated to more specific terms (221):
Abcb1a, Abcc2, Abcg2, Ace, Ace2, Actb, Actn1, Actn3, Actr3, Adcy6, Add3, Adgrv1, Amn, Ankrd24, Anks4b, Anpep, Aqp1, Aqp7, Aqp8, Atp6v0a4, Atp7a, Atp8b1, B4galt1, Bbs2, Ca4,
Cacna1b, Calb1, Calb2, Capza1, Capza2, Capzb, Cd36, Cd36l1, Cdc14a, Cdh23, Cdhr2, Cdhr5, Ceacam16, Cgn, Cib2, Clic5, Clrn1, Clrn2, Cltrn, Coro1a, Coro2a, Cubn, Cybrd1, Dab1, Dcdc2a,
Dcxr, Ddr1, Diaph1, Diaph3, Dnm1l, Dock4, Drd5, Elmod3, Enpep, Eps8, Eps8l2, Espnl, Ezr, Fchsd2, Flii, Flna, Flnb, Folr1, Fscn2, Gipc1, Gna12, Gna13, Grxcr1, Grxcr2, Havcr1,
Homer2, Hsp90aa1, Hsp90ab1, Ido1, Ift20, Ift88, Itln1, Itpr3, Kcnk1, Kncn, Lct, Lctl, Lhfpl5, Lima1, LOC102551071, LOC134486712, Loxhd1, Lrp2, Minar2, Mkks, Mme, Morn4, Mpp1, Mttp, Myh10,
Myh11, Myh14, Myh9, Myl12b, Myl6, Myl6l2, Myo15a, Myo15b, Myo18a, Myo1a, Myo1b, Myo1c, Myo1d, Myo1e, Myo3a, Myo3b, Myo5b, Myo6, Myo7a, Myo7b, Naglt1, Nherf1, Nherf2, Nherf4, Npc1l1,
Nppa, Ocm, Osbpl2, Pafah1b1, Pcdh15, Pcmt1, Pdzd7, Pdzk1, Pemt, Pex19, Piezo1, Piezo2, Pik3cb, Pjvk, Pkhd1l1, Plb1, Pld2, Plec, Pls1, Pls3, Prkcb, Prkci, Prom1, Ptger3, Pth1r,
Ptprq, Pvalb, Rac1, Ralgds, Rapgef3, Rapgef4, Rdx, Rgs19, Rhoc, Ripor2, Rsph9, Scart1, Scin, Shank2, Si, Slc11a2, Slc15a1, Slc17a4, Slc19a1, Slc20a2, Slc22a12, Slc22a5, Slc23a1, Slc26a3, Slc26a4,
Slc26a6, Slc27a4, Slc28a1, Slc28a2, Slc28a3, Slc2a2, Slc34a1, Slc34a2, Slc34a3, Slc38a2, Slc3a1, Slc46a1, Slc4a7, Slc5a1, Slc5a2, Slc5a6, Slc6a14, Slc6a18, Slc6a19, Slc6a20a, Slc6a20b, Slc75a1, Slc7a11, Slc7a9, Slc9a3,
Snx5, Soat2, Strc, Stx4, Tiam1, Tmc1, Tmc2, Tpm3, Tprn, Triobp, Trpa1, Trpm6, Tspear, Twf2, Ush1c, Ush2a, Vcl, Vezt, Vil1, Whrn, Zswim6
